# EGF-like calcium-binding domain

Organism: Homo sapiens
Source: Harmonizome dataset InterPro Predicted Protein Domain Annotations
Set type: protein domain
Association: protein-protein domain associations by sequence similarity to domain signatures
Measurement: association by computational motif search

Genes (100):
- F9 (coagulation factor IX)
- VLDLR (very low density lipoprotein receptor)
- THBS3 (thrombospondin 3)
- SCUBE1 (signal peptide, CUB domain and EGF like domain containing 1)
- LRP4 (LDL receptor related protein 4)
- CRB1 (crumbs cell polarity complex component 1)
- NID1 (nidogen 1)
- NELL2 (neural EGFL like 2)
- EGFL6 (EGF like domain multiple 6)
- ADGRE2 (adhesion G protein-coupled receptor E2)
- SVEP1 (sushi, von Willebrand factor type A, EGF and pentraxin domain containing 1)
- NID2 (nidogen 2)
- F7 (coagulation factor VII)
- FBLN1 (fibulin 1)
- HMCN1 (hemicentin 1)
- LTBP3 (latent transforming growth factor beta binding protein 3)
- LTBP1 (latent transforming growth factor beta binding protein 1)
- PROS1 (protein S)
- FAT4 (FAT atypical cadherin 4)
- NCAN (neurocan)
- JAG2 (jagged canonical Notch ligand 2)
- THBS4 (thrombospondin 4)
- VCAN (versican)
- FAT3 (FAT atypical cadherin 3)
- CD93 (CD93 molecule)
- C1R (complement C1r)
- FAT1 (FAT atypical cadherin 1)
- SLIT3 (slit guidance ligand 3)
- PROC (protein C, inactivator of coagulation factors Va and VIIIa)
- BMP1 (bone morphogenetic protein 1)
- FBLN7 (fibulin 7)
- LRP2 (LDL receptor related protein 2)
- MASP1 (MBL associated serine protease 1)
- CRELD1 (CRELD disulfide isomerase 1)
- NELL1 (neural EGFL like 1)
- NOTCH2 (notch receptor 2)
- LRP1 (LDL receptor related protein 1)
- THBS2 (thrombospondin 2)
- CRELD2 (CRELD disulfide isomerase 2)
- EGF (epidermal growth factor)
- CCBE1 (collagen and calcium binding EGF domains 1)
- EDIL3 (EGF like and discoidin domains 3)
- CD248 (CD248 molecule)
- CRTAC1 (cartilage acidic protein 1)
- EFEMP2 (EGF-like fibulin extracellular matrix protein 2)
- LTBP2 (latent transforming growth factor beta binding protein 2)
- TLL2 (tolloid like 2)
- MASP2 (MBL associated serine protease 2)
- FBN1 (fibrillin 1)
- NOTCH3 (notch receptor 3)
- ADGRL4 (adhesion G protein-coupled receptor L4)
- EGFL8 (EGF like domain multiple 8)
- SLIT1 (slit guidance ligand 1)
- FBN2 (fibrillin 2)
- COMP (cartilage oligomeric matrix protein)
- THBD (thrombomodulin)
- EFEMP1 (EGF-like fibulin extracellular matrix protein 1)
- UMOD (uromodulin)
- DNER (delta/notch like EGF repeat containing)
- CELSR2 (cadherin EGF LAG seven-pass G-type receptor 2)
- JAG1 (jagged canonical Notch ligand 1)
- NOTCH1 (notch receptor 1)
- DLL4 (delta like canonical Notch ligand 4)
- DLK2 (delta like non-canonical Notch ligand 2)
- FBLN5 (fibulin 5)
- GAS6 (growth arrest specific 6)
- ADGRE3 (adhesion G protein-coupled receptor E3)
- ADGRE1 (adhesion G protein-coupled receptor E1)
- TLL1 (tolloid like 1)
- LTBP4 (latent transforming growth factor beta binding protein 4)
- OIT3 (oncoprotein induced transcript 3)
- NOTCH4 (notch receptor 4)
- LRP8 (LDL receptor related protein 8)
- MEGF6 (multiple EGF like domains 6)
- EYS (EGF-like photoreceptor maintenance factor)
- FBLN2 (fibulin 2)
- DLL1 (delta like canonical Notch ligand 1)
- NPNT (nephronectin)
- UMODL1 (uromodulin like 1)
- CRB2 (crumbs cell polarity complex component 2)
- MEGF8 (multiple EGF like domains 8)
- HEG1 (heart development protein with EGF like domains 1)
- THBS1 (thrombospondin 1)
- ADGRE5 (adhesion G protein-coupled receptor E5)
- SCUBE3 (signal peptide, CUB domain and EGF like domain containing 3)
- CUBN (cubilin)
- SUSD1 (sushi domain containing 1)
- SNED1 (sushi, nidogen and EGF like domains 1)
- LDLR (low density lipoprotein receptor)
- EGFL7 (EGF like domain multiple 7)
- SLIT2 (slit guidance ligand 2)
- F10 (coagulation factor X)
- C1S (complement C1s)
- FBN3 (fibrillin 3)
- VWCE (von Willebrand factor C and EGF domains)
- MATN2 (matrilin 2)
- LRP1B (LDL receptor related protein 1B)
- LOC100996763
- TPO (thyroid peroxidase)
- SCUBE2 (signal peptide, CUB domain and EGF like domain containing 2)

Link: https://www.ebi.ac.uk/interpro/entry/IPR001881
